Organism: Homo sapiens
Source: ChEA3 tissue library, liver
Content: genes co-expressed with the factor in samples of this tissue

Co-expressed genes (300):
AC016724.6 RP11-248E9.1 CLIC6 RP11-434D2.8 OFD1P4Y MTND1P20 MTND3P16 MT-ATP8 IGLV3-32 RP11-665E10.3 TRAJ58 RNF19BPY AC114760.1 CCL21 RP11-598D12.1 OR4F2P RP3-481A17.1 OR3B1P MTCO1P4 RP11-471M2.4 VN1R88P TRBV24OR9-2 RP11-561C5.7 MTND1P4 RP11-215D10.1
RP3-435K13.1 CTD-2356P16.6 AF277315.19 MUC12 BOD1L1 MRPL35P1 MSR1 AC092570.1 IGLV8OR8-1 RP11-789L4.1 AC138647.1 IL7R TUBB4BP3 ALPI RP11-69H7.4 FNDC1 FPR3 TRAJ18 CHCHD4P4 LLNLF-18A12.1 MTND4P7 GAPDHP49 RP11-787P24.4 TRBV16 HINT2P1
RP11-812E19.9 PLA2G7 ARHGAP23P1 RP3-522P13.2 EPHA3 NMTRQ-TTG12-1 EPB41L2 IGHV3-36 EEIG2 ANP32BP2 FGFR3P6 NBPF19 IRS4 GPRIN3 PRELP FILIP1L RP11-1029F8.1 MT-ND6 MMP19 LINC00265-3P SLCO3A1 CTD-3057O21.1 AC136616.2 RP11-308N19.5 MFSD12
ANK2 ANKRD12 GPNMB RFKP1 FAM90A14 TRAV26-1 ART2P RP11-65B23.3 IGHV3OR16-15 RP11-810K23.9 CCL2 RP1-229K20.9 RP6-24A23.6 LIPA AC079780.3 MT-ND4L MTND2P26 CCDC102B FNBP1 MS4A7 RP11-641D5.1 OR51M1 RP11-302K17.4 HSPE1P26 RANP9
MT-ND3 RP1-258N20.3 RP11-139E19.2 TRAJ2 RP11-338L22.3 PACS1 PTCD2P2 GHC-602D8.2 COX6CP2 RP3-339A18.3 NANOGP2 RPL7P3 PLCXD3 ART1 KIF26A IGHV1OR21-1 ZIC3 LLPAC-136A2.1 GLP2R CCN5 RPL21P13 THRAP3 SSR1P1 RP11-160N1.8 RBM25
CTD-2287O16.3 RP11-184B22.2 RP11-740D6.3 DYNC2I1 FOXN1 RP3-468B3.4 CYCSP19 RPL23AP78 OR2Z1 BICC1 ADA2 CXCL6 PRELID3BP5 AC104389.31 COL14A1 SRRM1 ICOS TMEM178B TRAJ9 QRSL1P2 IGLV3-27 PRPF38B RP11-720N19.1 CD74 HEYL
TAS2R42 HLA-DRA RP11-447E20.1 BOD1P1 RP11-54O7.10 EVI2B AHRR RP11-382N13.4 RP11-350G8.4 CD68 AC005189.6 REXO1L11P LAMA2 CCT8L2 PPP1R1AP2 RP11-602M11.4 ATRX SLTM SYTL5 RP11-564C24.1 SVEP1 AIRE TRAJ29 RP5-884M20.4 COL4A4
CD5 HMX3 SLC6A6P1 MS4A6E YTHDC1 RP13-362E11.3 GCC2 IGHV1-17 CTC-550M4.1 ANKRD11 RP11-119H12.4 MTND4P25 CRTC3 BEGAIN HNRNPUL1 IGHVII-1-1 AC005559.3 SNAI1 MTATP6P1 RP11-311H10.7 GOLGB1 FNBP4 EIF3A HSPE1P18 CIAPIN1P
TOMM22P4 NFASC FAM133CP SAMD11 PPIG SCAF11 RP11-139F4.2 AC068287.1 LAPTM5 ZBTB7A EIF1P4 WNT10B CCDC3 USP9YP2 EGR3 CD84 RP1-269O5.3 PDLIM3 HLA-DOA RPS21P8 BAZ1A AC234582.1 RNASE6 PTDSS2 SMIM9
RP11-451F20.1 MT-ND1 RP11-551G24.3 STH KCNJ18 METTL15P3 CALD1 IL36G HMGN2P34 KLHL13 FGL2 CYBB OR4E1 GIT2 MPEG1 SHTN1 PPP1R12B OR8Q1P RP11-1394O16.1 RP11-338C15.2 PLXNC1 C1QB RP11-460E7.9 MTND1P36 TTLL8
IL32 HPDL KRTAP21-4P TFE3 RAPGEF1 ANKRD13A ANKRD17 SREK1 KLF8P1 MBD2 TANC1 SF3B2 CTD-2228K2.2 HMGN1P16 MYH10 NR4A3 CHD1 UBA1 CTD-2272G21.1 RRM2P2 IFNL4P1 RP11-85D18.1 MYC MARCHF1 ADD1
RBBP6 RSRC2 AFDN FUBP1 KHSRP SNRPGP3 AC078899.3 IQGAP1 CCDC88A PRB3 CEP290 WIPF3 RPL37 TLN2 NFU1P1 MT-ND5 C1GALT1C1L GIPC3 RRBP1 RBP3 WAC CHD7 MSGN1 BAZ1B NCOR1

Transcription factor: HES3 (hes family bHLH transcription factor 3)
